optic nerve development (GO:0021554)
Danio rerio, FishEnrichr library GO Biological Process 2018

Set type: genes annotated to a Gene Ontology biological process

Genes (11):
- lhx2b (LIM homeobox 2b)
- rb1 (retinoblastoma 1)
- rtn4a (reticulon 4a)
- rtn4b (reticulon 4b)
- six3a (SIX homeobox 3a)
- six3b (SIX homeobox 3b)
- tbx5a (T-box transcription factor 5a)
- tbx5b (T-box transcription factor 5b)
- tncb (tenascin Cb)
- vax1 (ventral anterior homeobox 1)
- vax2 (ventral anterior homeobox 2)
